GGGCCUG
Mus musculus, miEAA, miRBase Seed family mature

microRNAs (2):
mmu-miR-3091-3p, mmu-miR-2861
